response to ionizing radiation
Candida tropicalis MYA-3404, Gene Ontology annotations

Any process that results in a change in state or activity of a cell or an organism (in terms of movement, secretion, enzyme production, gene expression, etc.) as a result of a ionizing radiation stimulus. Ionizing radiation is radiation with sufficient energy to remove electrons from atoms and may arise from spontaneous decay of unstable isotopes, resulting in alpha and beta particles and gamma rays. Ionizing radiation also includes X-rays.

Identifier: GO:0010212
Synonyms: response to ionising radiation; response to ionizing radiation stimulus
Parent terms: is a response to radiation
Child terms with annotated genes: cellular response to ionizing radiation (1)
Aspect: biological process
Evidence codes: IEA electronic annotation

Genes annotated directly (2):
- CTRG_02793 (PIKK family serine/threonine-protein kinase): acts upstream of or within, IEA
- TEL1 (DNA-binding protein kinase): acts upstream of or within, IEA

Further genes annotated to more specific terms (1):
- RAD52 (recombinase)
